# protein targeting to vacuole

Organism: Danio rerio
Source: Gene Ontology annotations
Aspect: biological process
Evidence codes: IBA biological aspect of ancestor; IEA electronic annotation

The process of directing proteins towards the vacuole, usually using signals contained within the protein.

Genes annotated directly (2):
- vps37ba (VPS37B subunit of ESCRT-I a): involved in, IBA
- vps37d (VPS37D subunit of ESCRT-I): involved in, IBA

Genes annotated directly: involved in, IEA (5):
mon1ba, mon1a, vps41, vps8, mon1bb

Further genes annotated to more specific terms (4):
gnptab, hspa8, scarb2b, sorl1

Identifier: GO:0006623
Synonyms: protein vacuolar targeting; protein-vacuolar targeting; protein-vacuole targeting; vacuolar protein sorting
Parent terms: is a protein targeting; is a intracellular protein transport; is a vacuolar transport; is a protein localization to vacuole; is a establishment of protein localization to vacuole
Child terms with annotated genes: protein targeting to lysosome (4); protein targeting to vacuole involved in autophagy (1)
